Organism: Bos taurus
Source: Gene Ontology annotations
Aspect: biological process
Evidence codes: IEA electronic annotation

Genes annotated directly: involved in, IEA (5):
ESPL1 PLK1 SKA1 TTK WAPL

Further genes annotated to more specific terms (196):
A0A3Q1LIK2, A0A3Q1LMR9, A0A3Q1M588, A0ACM8Q8X2, ABRAXAS1, ABRAXAS2, AKAP8, AKAP8L, ANKLE1, ANKLE2, ANKRD53, ARHGEF10, ASZ1, ATM, AURKA, AURKB, BAG6, BANF1, BCCIP, BIRC5, BRCA2, BRDT, BRIP1, BRME1, BTBD18,
C10H14orf39, C3H1orf146, CCDC61, CCDC86, CCNB1, CDT1, CENPA, CENPE, CENPI, CENPS, CENPX, CHAMP1, CHEK2, CHMP1B, CHMP3, CHMP4A, CHMP4C, CHMP5, CHMP6, CNTD1, CTDP1, CUL3, DCAF13, DDX4, DIS3L2,
DMC1, DNMT3L, EML3, EML4, EPS8, ERCC4, FANCD2, FANCM, FIGNL1, FIRRM, FOXJ2, G3MYU8, GOLGA2, GSK3B, H3-3A, H3-3D, H3-4, H3-5, HFM1, HORMAD1, HORMAD2, HSF2BP, HSF5, IHO1, KASH5,
KATNB1, KCTD19, KIF11, KIF14, KIF18A, KIF18B, KIF22, KIF2A, KIF2C, KIF3B, KIF3C, KIF4A, KIFC1, KLHDC8B, KNL1, KNSTRN, KNTC1, KPNB1, LOC101904477, LOC132345077, LOC613345, LOC781224, LSM14A, M1AP, MAEL,
MAP10, MAPRE1, MARF1, MEI4, MEIOC, MIS12, MISP, MND1, MSH5, MZT1, NCAPD2, NCAPD3, NCAPG, NCAPG2, NCAPH, NCAPH2, NDC80, NDEL1, NIPBL, NSL1, NUDC, NUP62, NUSAP1, PHF13, PRICKLE1,
PSMC3IP, PSRC1, PTTG1, RAB24, RACGAP1, RAD51, RAD51C, RAD51D, RAN, RBM46, REEP4, RHOA, RMI1, RNF212, RNF212B, ROCK1, RPL10, RPL10L, RRS1, SEH1L, SGO1, SGO2, SHCBP1L, SHOC1, SIRT7,
SKA2, SKA3, SKP1, SLC25A31, SMC2, SMC4, SPAG5, SPAST, SPATA22, SPDL1, SPICE1, SPIRE2, SPO11, STAG1, STAG2, SYCE1, SYCE1L, SYCE3, SYCP1, TDRD9, TERB1, TERB2, TESMIN, TEX11, TEX12,
TEX14, TEX15, TOP2A, TPX2, TRIP13, TUBG1, TUBG2, UBE2C, UBE2S, UCHL3, USP16, VPS4A, VPS4B, WASHC5, WEE2, WRAP73, ZCWPW1, ZNF541, ZSCAN21, ZW10, ZWINT

GO term: nuclear division
The division of a cell nucleus into two nuclei, with DNA and other nuclear contents distributed between the daughter nuclei.
Identifier: GO:0000280
Parent terms: is a organelle fission
Child terms with annotated genes: meiotic nuclear division (96); mitotic nuclear division (114)
